B3gnt2
Mus musculus, miEAA, NPInter mature

microRNAs (5):
mmu-miR-182-5p mmu-miR-183-3p mmu-miR-1892 mmu-miR-1936 mmu-miR-31-3p
